Organism: Danio rerio
Source: FishEnrichr library Anatomy GeneRIF
Set type: genes linked to the term through PubMed papers that mention both

Genes (10):
- pax3a (paired box 3a)
- bhlha15 (basic helix-loop-helix family, member a15)
- pcdh18b (protocadherin 18b)
- soat2 (sterol O-acyltransferase 2)
- scinla (scinderin like a)
- tbx16 (T-box transcription factor 16)
- scinlb (scinderin like b)
- ndr1 (nodal-related 1)
- ndr2 (nodal-related 2)
- slc2a10 (solute carrier family 2 member 10)

Gene list: hatching gland cell
